# Charcot-Marie-Tooth disease type 2R

Organism: Mus musculus
Source: Alliance of Genome Resources disease annotations
Evidence codes: IEA electronic annotation

A Charcot-Marie-Tooth disease type 2 that has material basis in homozygous or compound heterozygous mutation in the TRIM2 gene on chromosome 4q.

Associated genes (1):
- Trim2 (tripartite motif-containing 2): implicated via orthology, IEA based on TRIM2 (Hsa)

Identifier: DOID:0110161
Synonyms: CHARCOT-MARIE-TOOTH DISEASE, AXONAL, AUTOSOMAL RECESSIVE, TYPE 2R; Charcot-Marie-Tooth disease, axonal, type 2R; CHARCOT-MARIE-TOOTH NEUROPATHY, AXONAL, TYPE 2R; Charcot-Marie-Tooth neuropathy, type 2R; CMT2R
Parent terms: is a Charcot-Marie-Tooth disease type 2; is a autosomal recessive disease
